insulin secretion involved in cellular response to glucose stimulus
Macaca mulatta, Gene Ontology annotations

The regulated release of proinsulin from secretory granules (B granules) in the B cells of the pancreas; accompanied by cleavage of proinsulin to form mature insulin, in response to a glucose stimulus.

Identifier: GO:0035773
Synonyms: insulin secretion involved in cellular response to glucose
Parent terms: is a insulin secretion; is a establishment of localization in cell; part of cellular response to glucose stimulus
Aspect: biological process
Evidence codes: IBA biological aspect of ancestor; IEA electronic annotation

Genes annotated directly (2):
- PTPRN (protein tyrosine phosphatase receptor type N): involved in, IBA
- PTPRN2 (protein tyrosine phosphatase receptor type N2): involved in, IBA

Genes annotated directly: involved in, IEA (5):
FSHB, FSHR, PRKACA, RAB11B, RAB11FIP2
